PE(P-16:0/18:0)
Homo sapiens, Harmonizome dataset HMDB Metabolites of Enzymes

Link: http://www.hmdb.ca/metabolites/HMDB11340
Set type: metabolite
Association: protein-metabolite associations by manual literature curation
Measurement: association by literature curation

Genes (30):
- ATP11A (ATPase phospholipid transporting 11A)
- ATP10A (ATPase phospholipid transporting 10A (putative))
- ATP11C (ATPase phospholipid transporting 11C (ATP11C blood group))
- PLD4 (phospholipase D family member 4)
- PEBP1 (phosphatidylethanolamine binding protein 1)
- ATP8B1 (ATPase phospholipid transporting 8B1)
- PLSCR2 (phospholipid scramblase 2)
- ATP8B3 (ATPase phospholipid transporting 8B3)
- SELENOI (selenoprotein I)
- ATP9A (ATPase phospholipid transporting 9A)
- ABHD4 (abhydrolase domain containing 4, N-acyl phospholipase B)
- PLSCR1 (phospholipid scramblase 1)
- ATP8B4 (ATPase phospholipid transporting 8B4 (putative))
- ATP10B (ATPase phospholipid transporting 10B (putative))
- PLSCR5 (phospholipid scramblase family member 5)
- ATP11B (ATPase phospholipid transporting 11B (putative))
- ATP8A1 (ATPase phospholipid transporting 8A1)
- PISD (phosphatidylserine decarboxylase)
- PLTP (phospholipid transfer protein)
- PLD2 (phospholipase D2)
- PLSCR4 (phospholipid scramblase 4)
- ATP8B2 (ATPase phospholipid transporting 8B2)
- PLSCR3 (phospholipid scramblase 3)
- PLD1 (phospholipase D1)
- PLD3 (phospholipase D family member 3)
- PEBP4 (phosphatidylethanolamine binding protein 4)
- CEPT1 (choline/ethanolamine phosphotransferase 1)
- ATP10D (ATPase phospholipid transporting 10D (putative))
- NAPEPLD (N-acyl phosphatidylethanolamine phospholipase D)
- ATP8A2 (ATPase phospholipid transporting 8A2)
